GO term: extracellular transport
Species: Sus scrofa
Database: Gene Ontology annotations
Description: The transport of substances that occurs outside cells.
Identifier: GO:0006858
Parent terms: is a transport
Child terms with annotated genes: epithelial cilium movement involved in extracellular fluid movement (8)
Aspect: biological process
Evidence codes: IEA electronic annotation

Genes annotated directly (1):
- ARRDC1 (arrestin domain containing 1): involved in, IEA

Further genes annotated to more specific terms (8):
SPAG17, RFX3, DNAAF2, ODAD4, CCDC40, DNAAF11, DNAAF4, ADCY10
